Organism: Rattus norvegicus
Source: Alliance of Genome Resources disease annotations
Evidence codes: IEA electronic annotation

Associated genes (1):
- Mims1 (mitochondrial inner membrane scaffold 1): implicated via orthology, IEA based on MIMS1 (Hsa)

Disease: spondyloepimetaphyseal dysplasia with tracheal stenosis and ectodermal dysplasia
A spondyloepimetaphyseal dysplasia characterized by short stature, a general delay in bone maturation and epiphyseal ossification, and features suggestive of ectodermal dysplasia, including conical teeth and/or early tooth decay and sparse hair, that has material basis in homozygous or compound heterozygous mutation in the MIMS1 gene on chromosome 18p11.
Identifier: DOID:0070824
Synonyms: SEMDTSED
Parent terms: is a autosomal recessive disease; is a spondyloepimetaphyseal dysplasia; is a ectodermal dysplasia; is a tracheal stenosis
